Set: PMC4607885-srep15293-s3.xls-H-35 Vs L-35 up-Unnamed 20
Species: Homo sapiens
Database: Enrichr library Rummagene signatures
Study: PMC4607885
Set type: gene sets mined from supplementary tables of open-access papers
Resource: https://rummagene.com/

Labelled up (455):
ABCB1, ABCB4, ABCB5, ABHD14A, ABHD14B, ACAA2, ACAD11, ACSF3, ACY1, ADAM19, ADARB2, ADGRD1, ADGRV1, AFG1L, AGBL4, AGO2, AHRR, AIG1, AKAP11, AKT3, ALAS1, ALDH1A3, ALOX15, AMIGO1, AMPD2,
ANK1, ANKRD44, ANXA1, AP3B1, API5, APLP2, AQP7, AQP7B, AQP7P3, ARAP1, ARHGAP11A, ARHGEF7, ARID4B, ARRB2, ASTN2, ASXL1, ATP11A, ATP12A, ATP1B3, ATP6V1G3, ATP8B1, ATXN7L2, BACH2, BANK1, BCAR3,
BMP7, BNIP3L, BRINP3, BTG2, CA6, CACTIN, CAPN7, CASP12, CASP7, CASZ1, CCDC39, CCNB3, CD320, CDC42BPB, CEP170, CEP295, CERKL, CFAP44, CFTR, CHFR, CHL1, CHP2, CLDN18, CLNK, CLYBL,
CNOT10, COL16A1, COMMD1, CPVL, CRHR2, CTDSPL, CXCL16, CYB561D1, CYB5D1, CYP51A1, DACT3, DDX46, DENND1A, DHDDS, DHRS13, DHTKD1, DIPK2B, DNAH6, DOCK3, DOP1B, DPH5, DRC11, DSTN, DUSP6, DUSP7,
EEIG1, EFCAB3, EFHC2, EIF4E2, ELMO1, ELP4, EMC3, EML6, ENO1, EOLA1, EOLA2, EPDR1, EPHA2, EPHA4, EPHB1, ERBB3, ERBB4, ERI3, ESAM, EVA1A, EZH1, FABP6, FAM111A, FAM120C, FAM161A,
FAM184B, FCRL3, FCRL5, FDFT1, FERD3L, FETUB, FLOT2, FMNL1, FN3KRP, FOXN3, FOXP1, FRAT2, FSTL5, FUCA2, GABPB2, GARIN4, GAS7, GATC, GBP5, GCLC, GCN1, GLTPD2, GMEB2, GNAI3, GNAT2,
GPATCH2, GPC5, GPR157, GPR61, GPR62, GRAMD1B, GRHL3, GRIA4, GRID1, GSK3B, GSTM1, GSTM2, GSTM3, GSTM4, GSTM5, GUCD1, H3C13, H3C14, H3C15, HDAC4, HEYL, HILPDA, HLF, HMGA2, HOXC4,
HOXC6, HRG, HS3ST3B1, HS3ST4, HSDL1, HSH2D, IFRD1, IGLL1, IGLL5, IL17D, IL17RA, IPO11, IQGAP2, IRAG1, ITGA9, ITPRID2, JARID2, JCAD, KANSL1, KAZN, KCNJ6, KCNMA1, KDELR2, KDM2B, KDR,
KIAA0825, KIAA1671, KLF6, KLHDC9, LAGE3, LAMA5, LHX1, LHX2, LIN37, LMAN2, LMCD1, LMO3, LNPEP, LPIN2, LRBA, LRRC8A, LRRC8C, LYVE1, MAL, MAP3K1, MAPKAPK5, MATN1, MBNL3, MBOAT1, MBTPS1,
MCC, MCF2L, MDGA1, MDM2, MDN1, MED11, MGMT, MICOS10, MICU1, MINDY4, MLLT3, MMP25, MMS22L, MRC2, MTA3, MTUS1, MYH15, MYLK, MYOT, NBEAL1, NDUFA7, NEK7, NELFCD, NFE2L3, NODAL,
NOP14, NOVA1, NPHP3, NR4A3, NRG3, NT5C, NUTM2A, NUTM2B, NUTM2D, NUTM2E, NUTM2F, NUTM2G, OCLN, OLA1, OR10T2, OSBPL1A, P4HA1, PA2G4, PABPC1L2B, PAK1IP1, PAN3, PARP3, PARVA, PAX2, PAXBP1,
PBX3, PCBP4, PCMT1, PCMTD1, PCSK7, PCYT1B, PDCD4, PDCD6IP, PDE4D, PDK2, PDXP, PDYN, PELP1, PHF21B, PHYHIPL, PIEZO1, PITPNB, PKD2L2, PLEK, PLS1, POC1A, PPFIBP1, PPM1A, PPP2R2B, PPP2R2C,
PRKAG2, PRKAR1B, PRKCB, PROSER2, PRR29, PSD4, PSMA5, PSMB6, PSMB7, PSMB8, PSMD11, PTCH1, PTP4A2, PTPRC, PTPRD, PTPRM, PUDP, QKI, RAB11FIP1, RAB11FIP4, RAB3B, RAB8A, RALA, RALGAPA1, RALYL,
RAP2C, RASA3, RASSF8, RBM33, RBM5, RBPMS, RCBTB2, RECQL5, RFX3, RHOQ, RMP64, RNF141, RNF186, RNF217, RPL29, RRP9, RSKR, RSRC1, RTN4IP1, SARDH, SBF2, SCMH1, SELL, SEMA3F, SEMA6A,
SERHL, SERHL2, SH3BP1, SH3GLB1, SHC3, SHH, SLC22A15, SLC25A16, SLC26A3, SLC2A5, SLC2A7, SLC32A1, SLC35F3, SLC39A10, SLC6A17, SLC8A3, SLCO4A1, SLFN11, SLFN13, SLFNL1, SMG7, SMTNL2, SMYD3, SNAP47, SNCA,
SNTG2, SOX8, SP5, SPHK1, SPOCK2, SRP14, SRRM2, SRSF12, STAG3, STARD13, STARD7, STARD9, STMN1, STOX1, SYP, SYPL2, TAF3, TAP1, TAPT1, TBC1D1, TBC1D14, TBC1D9, TBR1, TBXA2R, TECPR2,
TESC, TFAP2E, TIMD4, TIMMDC1, TLR9, TM4SF5, TMEM245, TMEM254, TMEM51, TMEM64, TNRC6C, TP73, TRAF3IP2, TRAF3IP3, TRIM34, TRIM6, TRIQK, TSPAN4, TSSK1A, TSSK1B, TTC28, TTN, TUBGCP4, TULP3, TXLNB,
UBE2B, UBE2L3, UBE2L5, UGGT1, UNC13B, VIPR1, VMO1, VTI1A, VWA8, WDFY4, WNK3, WT1, XIRP2, ZBTB7C, ZC3H12C, ZCCHC7, ZEB2, ZFP91, ZHX3, ZMYM4, ZMYND15, ZMYND8, ZNF667, ZNF710, ZNF880,
ZNRF1, ZRSR2, ZRSR2P1, ZSCAN18, ZSWIM8
